Organism: Homo sapiens
Source: TFLink, small- and large-scale evidence (part 2 of 2)

Targets, continued:
MRPL28, MRPL3, MRPL30, MRPL32, MRPL33, MRPL35, MRPL40, MRPL42, MRPL44, MRPL45, MRPL50, MRPL51, MRPL55, MRPL57, MRPL58, MRPS10, MRPS16, MRPS18C, MRPS24, MRPS27, MRPS28, MRPS30, MRPS35, MRPS6, MRPS7,
MRPS9, MRTFA, MS4A14, MS4A7, MSANTD3, MSH3, MSI2, MSL1, MSLN, MSTO1, MT1E, MT1X, MT2A, MTA2, MTA3, MTAP, MTARC2, MTBP, MTCH2, MTCL1, MTERF3, MTF2, MTFP1, MTFR2, MTHFD1L,
MTHFS, MTIF2, MTIF3, MTMR11, MTMR12, MTMR2, MTMR9, MTNAP1, MTOR, MTPN, MTR, MTREX, MTRF1L, MTTP, MUC1, MUTYH, MVB12A, MXD3, MXI1, MYBBP1A, MYBL1, MYC, MYCBP2, MYD88, MYH9,
MYL12A, MYL12B, MYL6, MYL6B, MYLIP, MYNN, MYO10, MYO1E, MYO1G, MYOCD, MYOF, MYORG, MYPN, MZT1, NAA15, NAA30, NAA35, NAA38, NAA40, NAA50, NAA80, NAB1, NAB2, NABP1, NABP2,
NACC1, NAE1, NAGA, NAMPT, NANOS3, NANS, NAPA, NARS2, NAT10, NBAS, NBEAL1, NBEAL2, NBL1, NBN, NBPF1, NBPF11, NCAPD2, NCAPG, NCAPG2, NCBP1, NCBP2AS2, NCDN, NCEH1, NCK1, NCKAP5L,
NCOA1, NCOA3, NCOA7, NDC80, NDFIP2, NDST2, NDUFA2, NDUFA7, NDUFA9, NDUFAF1, NDUFAF5, NDUFAF6, NDUFAF7, NDUFB6, NDUFB7, NDUFC1, NDUFC2-KCTD14, NDUFS1, NDUFS4, NDUFS5, NDUFS6, NDUFV2, NECTIN2, NEDD4, NEGR1,
NEK1, NEK4, NEK7, NEK8, NELFCD, NEMP1, NEMP2, NENF, NET1, NEXN, NF2, NFATC2IP, NFATC3, NFATC4, NFE2L1, NFE2L2, NFIA, NFIB, NFKB1, NFKB2, NFKBIA, NFKBIZ, NFS1, NFX1, NFXL1,
NFYA, NGLY1, NGRN, NHLRC3, NHP2, NIBAN2, NICN1, NIF3L1, NIP7, NIPA2, NIPAL3, NIPBL, NIPSNAP2, NIT1, NKAP, NKIRAS1, NKTR, NLGN1, NLGN2, NLN, NMB, NME1, NME2, NME7, NMNAT1,
NMRAL1, NMRK1, NMT1, NNMT, NNT, NOA1, NOC3L, NOCT, NOD1, NOL11, NOL6, NOL7, NOL9, NOLC1, NOP10, NOSTRIN, NOTCH1, NOXA1, NPAT, NPC1, NPIPB2, NPLOC4, NPR3, NPTN, NPW,
NR2C1, NR2C2, NR2F1, NR4A2, NR4A3, NRDC, NREP, NRM, NRP1, NSA2, NSD2, NSD3, NSL1, NSMCE4A, NSUN2, NSUN3, NSUN4, NSUN6, NT5C, NT5C3A, NT5DC2, NT5M, NTAN1, NTAQ1, NTHL1,
NTMT1, NTPCR, NUBP1, NUCB2, NUDCD1, NUDCD2, NUDCD3, NUDT1, NUDT15, NUDT19, NUDT2, NUDT3, NUDT5, NUDT6, NUDT9, NUFIP2, NUMA1, NUMBL, NUP107, NUP133, NUP153, NUP155, NUP205, NUP35, NUP37,
NUP43, NUP50, NUP54, NUP58, NUSAP1, NUTF2, NUTM1, NVL, NWD1, NXNL2, OAS1, OBI1, ODAD1, ODAD4, ODC1, ODR4, OFD1, OGA, OGFOD1, OGFOD2, OGG1, OGT, OIP5, OLA1, OLR1,
ONECUT2, OOSP3, OPA1, OR2T33, OR6C68, ORAI1, ORC1, ORC2, ORC5, ORC6, ORMDL1, ORMDL2, OS9, OSBP2, OSBPL11, OSBPL3, OSBPL6, OSBPL8, OSER1, OSGEPL1, OSMR, OSR2, OST4, OSTF1, OTUD3,
OTUD6B, OTUD7B, OTULIN, OTULINL, OXCT1, OXNAD1, P3H1, P3H4, P4HA1, P4HA2, PA2G4, PAAF1, PABPC4, PABPC4L, PACSIN3, PAFAH1B1, PAFAH1B2, PAGR1, PAICS, PAK1, PALB2, PALM, PALMD, PALS1, PALS2,
PAM, PAMR1, PANK3, PANX1, PAPPA, PAPSS1, PAPSS2, PAQR3, PARD6A, PARD6B, PARP1, PARP2, PARP3, PARP4, PARS2, PATL1, PATZ1, PAWR, PAX6, PBLD, PC, PCBD2, PCBP2, PCCA, PCDH12,
PCDH7, PCDHAC2, PCF11, PCID2, PCK2, PCLAF, PCLO, PCM1, PCMT1, PCNP, PCNT, PCNX3, PCNX4, PCSK9, PDCD10, PDCD11, PDCD2, PDCD4, PDCD5, PDCD6, PDCL3, PDE10A, PDE12, PDE3A, PDE4B,
PDE4D, PDE7A, PDE7B, PDF, PDHB, PDIA4, PDIA5, PDK2, PDK3, PDLIM5, PDLIM7, PDS5A, PDSS2, PDZD7, PDZD8, PEAK1, PEBP1, PEG10, PELO, PER1, PER2, PEX12, PEX13, PEX26, PEX3,
PEX6, PFAS, PFDN2, PFKFB2, PFN1, PFN3, PGAM1, PGAM5, PGAP2, PGAP4, PGBD2, PGBD3, PGBD4, PGLS, PGM3, PGP, PHACTR4, PHF13, PHF14, PHF19, PHF21A, PHF23, PHF3, PHGDH, PHIP,
PHKB, PHKG2, PHOSPHO2, PHPT1, PHTF1, PHTF2, PHYH, PI4KB, PIAS3, PIBF1, PIERCE2, PIGBOS1, PIGF, PIGK, PIGL, PIGM, PIGP, PIGS, PIGY, PIK3C2A, PIK3C2B, PIK3CA, PIK3R1, PIK3R3, PIKFYVE,
PIM1, PIN4, PIP4K2B, PIP5K1A, PITPNC1, PITPNM1, PIWIL4, PJA2, PJVK, PKIB, PKM, PKN2, PKN3, PKNOX1, PLA2G12A, PLA2G4A, PLA2R1, PLAA, PLAGL1, PLAU, PLAUR, PLCD1, PLCD4, PLCE1, PLCL1,
PLCXD2, PLCXD3, PLD1, PLD3, PLEKHA2, PLEKHA3, PLEKHA8, PLEKHF2, PLEKHG4, PLEKHH3, PLEKHJ1, PLEKHO2, PLGRKT, PLK3, PLK4, PLOD1, PLOD2, PLPP1, PLRG1, PLS3, PLSCR1, PLSCR4, PLTP, PLXDC1, PMAIP1,
PMEL, PMF1, PML, PMM1, PMP22, PMVK, PNISR, PNKP, PNO1, PNPLA6, PNPLA8, PNRC1, PNRC2, POC1A, POC5, POGK, POGLUT2, POLA1, POLB, POLD1, POLD3, POLDIP2, POLDIP3, POLE, POLG,
POLH, POLK, POLM, POLN, POLR1B, POLR1C, POLR1D, POLR1E, POLR1F, POLR1G, POLR1H, POLR2A, POLR2D, POLR2G, POLR2K, POLR2L, POLR2M, POLR3A, POLR3C, POLR3E, POLR3F, POLR3GL, POLR3H, POLRMT, POP5,
POP7, POT1, POU2F1, PPARGC1B, PPAT, PPEF1, PPFIBP1, PPHLN1, PPIC, PPIL1, PPIL3, PPIP5K2, PPM1D, PPM1E, PPM1G, PPM1K, PPM1L, PPM1N, PPME1, PPP1CB, PPP1R11, PPP1R12A, PPP1R12B, PPP1R12C, PPP1R15A,
PPP1R15B, PPP1R2, PPP1R26, PPP1R35, PPP1R3C, PPP1R3D, PPP1R8, PPP1R9B, PPP2CA, PPP2CB, PPP2R1B, PPP2R3C, PPP2R5A, PPP2R5B, PPP2R5D, PPP2R5E, PPP3CA, PPP3CB, PPP3CC, PPP3R1, PPP4C, PPP4R1, PPP5C, PPP6C, PPP6R1,
PPP6R3, PPTC7, PRADC1, PRC1, PRCC, PRDM1, PRDM4, PRDX1, PRELID3B, PREPL, PRIM2, PRKAA1, PRKAA2, PRKAB1, PRKAB2, PRKACB, PRKAG2, PRKAR1A, PRKCE, PRKCSH, PRKD3, PRKRA, PRMT5, PRMT6, PRMT7,
PRMT9, PROCA1, PROCR, PROKR1, PRORP, PROSER1, PRP4K, PRPF18, PRPF19, PRPF3, PRPF38A, PRPF38B, PRPF39, PRPF40A, PRPF6, PRPS1, PRPSAP1, PRR11, PRR13, PRR14L, PRR34, PRRC2B, PRRC2C, PRRG1, PRRG2,
PRRG4, PRRT2, PRSS12, PRUNE1, PSAT1, PSEN1, PSIP1, PSMA1, PSMA2, PSMA3, PSMA5, PSMA6, PSMB1, PSMC1, PSMC3, PSMC6, PSMD1, PSMD12, PSMD14, PSMD3, PSMD4, PSMD5, PSMD9, PSME2, PSME3,
PSME3IP1, PSMG1, PSPC1, PSPH, PSRC1, PTAR1, PTBP1, PTBP2, PTCD2, PTDSS1, PTEN, PTER, PTGER4, PTGES3, PTGES3L, PTGFR, PTGFRN, PTGR2, PTGR3, PTGS2, PTK2, PTMA, PTMS, PTP4A2, PTPA,
PTPN1, PTPN12, PTPN14, PTPN4, PTPN6, PTPN9, PTPRK, PTRH2, PTS, PUM1, PUM2, PUM3, PURB, PURG, PUS7, PUS7L, PUSL1, PWWP2A, PXMP2, PXT1, PYCR2, PYM1, QPCTL, QRICH1, QRSL1,
R3HDM1, RAB10, RAB11FIP2, RAB13, RAB18, RAB1A, RAB1B, RAB20, RAB27A, RAB2B, RAB30, RAB32, RAB33B, RAB34, RAB35, RAB3A, RAB3GAP1, RAB3GAP2, RAB5B, RAB6A, RAB9A, RABAC1, RABEPK, RABGAP1, RABGAP1L,
RABGGTB, RABIF, RAC1, RACK1, RAD23B, RAD51, RAD52, RAD9A, RAD9B, RAET1G, RAF1, RAG1, RAI14, RALA, RALGAPA1, RALGPS2, RALY, RAN, RANBP3, RANBP3L, RANBP9, RANGAP1, RAP1B, RAP1GDS1, RAP2B,
RAP2C, RAPGEF2, RAPGEF6, RAPH1, RARA, RASA1, RASA2, RASGRP3, RASSF1, RAVER1, RB1, RB1CC1, RBAK, RBAK-RBAKDN, RBBP4, RBBP5, RBBP6, RBFA, RBFOX2, RBIS, RBL1, RBM14, RBM15, RBM22, RBM25,
RBM26, RBM27, RBM28, RBM39, RBM43, RBM45, RBM48, RBM6, RBMS1, RBMS3, RBMX, RBX1, RC3H2, RCC1, RCL1, RCN2, RCOR1, RCOR3, RDH10, RDX, RECQL, REEP3, REL, RELA, RELCH,
RELL1, RELL2, RELT, REPIN1, RER1, RERE, RERGL, RESF1, RETREG2, RETSAT, REV3L, REXO4, REXO5, RFESD, RFFL, RFK, RFX2, RFX5, RGL1, RGP1, RGS2, RGS5, RHCE, RHEB, RHOB,
RHOC, RHOD, RHOG, RHOJ, RHOT1, RIBC1, RIC1, RICTOR, RIDA, RIF1, RIGI, RILPL2, RIMKLB, RIMS1, RIN2, RINT1, RIOK2, RIOX1, RIPK1, RIPK2, RIPK4, RITA1, RMC1, RMI1, RMND1,
RMND5B, RNASE11, RNASE4, RND2, RNF103, RNF11, RNF113A, RNF115, RNF122, RNF13, RNF135, RNF139, RNF145, RNF146, RNF149, RNF167, RNF168, RNF182, RNF185, RNF187, RNF19A, RNF2, RNF20, RNF207, RNF208,
RNF212, RNF217, RNF220, RNF31, RNF34, RNF38, RNF41, RNF7, RNF8, RO60, ROBO1, ROCK1, ROR2, RP2, RPA2, RPA3, RPAP1, RPAP2, RPE, RPF1, RPL11, RPL12, RPL13, RPL15, RPL18,
RPL18A, RPL23, RPL23A, RPL27, RPL29, RPL34, RPL35, RPL36, RPL36A, RPL36A-HNRNPH2, RPL36AL, RPL37, RPL39, RPL41, RPL7, RPL9, RPLP0, RPLP1, RPN2, RPP14, RPP25L, RPRD1A, RPRD1B, RPRM, RPS11,
RPS12, RPS13, RPS15A, RPS19BP1, RPS24, RPS27L, RPS29, RPS3A, RPS6, RPS6KA1, RPS6KA5, RPS6KB1, RPS9, RPSA, RRAGA, RRAS, RRM1, RRM2B, RRP1, RRP12, RRP15, RRP8, RRP9, RRS1, RSBN1,
RSBN1L, RSF1, RSL1D1, RSL24D1, RSPH3, RSPRY1, RSRC1, RSRC2, RSRP1, RTL10, RTN2, RTN3, RTN4, RTN4IP1, RTRAF, RTTN, RUBCN, RUFY1, RUFY3, RUNDC1, RUSC2, RUVBL2, RWDD1, RWDD3, RWDD4,
RXFP1, RYK, S100A1, S100A10, S100A11, S100A16, S100A2, S100A3, S100A4, S100A6, S100PBP, S1PR1, SAC3D1, SACM1L, SAE1, SAFB, SAMD10, SAMD4B, SAMD9, SAMHD1, SAMM50, SAMTOR, SANBR, SAP130, SAP18,
SAP30, SAP30L, SAR1A, SAR1B, SARAF, SARNP, SARS1, SART1, SASS6, SAT1, SAV1, SAXO1, SBF2, SBNO1, SBNO2, SCAF1, SCAF11, SCAI, SCAMP5, SCAND3, SCD, SCD5, SCIN, SCLT1, SCLY,
SCN9A, SCNM1, SCO2, SCP2, SCRN3, SCYGR1, SCYL2, SCYL3, SDAD1, SDC2, SDE2, SDF2, SDF2L1, SDHA, SDHAF2, SDHB, SDHC, SDR39U1, SDSL, SEC11A, SEC13, SEC14L5, SEC22A, SEC22B, SEC22C,
SEC24A, SEC24B, SEC31A, SECISBP2L, SEH1L, SELENBP1, SELENOF, SELENOH, SELENOK, SELENOM, SEM1, SEMA3C, SEMA3D, SEMA4A, SEMA4F, SEPSECS, SEPTIN10, SEPTIN7, SERAC1, SERBP1, SERINC1, SERINC3, SERINC5, SERP1, SERPINB5,
SERPINE1, SERPINI1, SERTAD2, SESN1, SESN3, SETD1B, SETD2, SETD3, SETD5, SETD9, SETDB1, SETDB2, SF1, SF3A3, SF3B1, SF3B4, SF3B6, SFI1, SFN, SFR1, SFT2D3, SFXN2, SGK1, SGK3, SGMS1,
SGMS2, SGSM2, SGTB, SH2B1, SH2D3C, SH2D4A, SH2D5, SH2D6, SH3BGRL, SH3BP4, SH3D19, SH3GLB2, SH3KBP1, SH3RF1, SH3RF2, SHB, SHC1, SHC3, SHLD2, SHLD3, SHMT1, SHOC2, SHPRH, SHROOM3, SIAH2,
SIDT2, SIGMAR1, SIK2, SIK3, SIKE1, SIL1, SINHCAF, SIPA1, SIRT1, SIRT2, SIX2, SIX5, SKA2, SKIC3, SKIC8, SKIDA1, SKIL, SKP1, SKP2, SLC10A7, SLC12A2, SLC12A6, SLC16A1, SLC16A5, SLC16A7,
SLC17A5, SLC19A2, SLC1A4, SLC1A5, SLC20A1, SLC20A2, SLC22A4, SLC22A5, SLC24A1, SLC25A12, SLC25A17, SLC25A24, SLC25A25, SLC25A27, SLC25A28, SLC25A30, SLC25A32, SLC25A36, SLC25A37, SLC25A39, SLC25A40, SLC25A44, SLC25A5, SLC26A2, SLC26A6,
SLC27A5, SLC29A2, SLC2A1, SLC2A13, SLC2A4, SLC2A4RG, SLC30A1, SLC30A7, SLC30A9, SLC33A1, SLC33A2, SLC35B4, SLC35D1, SLC35D4, SLC35G1, SLC38A2, SLC38A9, SLC39A10, SLC39A11, SLC39A13, SLC39A6, SLC39A8, SLC41A2, SLC44A1, SLC49A4,
SLC4A7, SLC50A1, SLC5A3, SLC60A2, SLC6A6, SLC6A9, SLC71A1, SLC7A11, SLC7A2, SLC7A6, SLC7A6OS, SLC9B1, SLC9D1, SLCO3A1, SLF1, SLFN12, SLFN5, SLITRK5, SLK, SLMAP, SLPI, SLTM, SLU7, SLX4IP, SMAD5,
SMAD6, SMAD7, SMARCC1, SMARCD1, SMARCD2, SMC2, SMC3, SMC5, SMG7, SMG9, SMIM13, SMIM14, SMIM15, SMIM26, SMIM30, SMNDC1, SMPD2, SMPDL3A, SMU1, SMYD5, SNAI2, SNAP25, SNAPC3, SNAPC4, SNAPIN,
SND1, SNRNP48, SNRPA1, SNRPD2, SNRPE, SNTB2, SNX1, SNX11, SNX14, SNX17, SNX3, SNX30, SNX33, SNX4, SNX5, SNX7, SNX8, SOAT1, SOCS4, SOCS5, SOD1, SOS1, SOWAHC, SOX13, SOX9,
SP3, SP4, SPAAR, SPACA6, SPAG4, SPAG5, SPAG7, SPAG8, SPAG9, SPAST, SPATA1, SPATA2, SPCS1, SPCS2, SPCS3, SPDL1, SPECC1, SPECC1L, SPEF2, SPEN, SPG21, SPG7, SPHK2, SPICE1, SPIN2B,
SPINDOC, SPINK6, SPIRE2, SPOPL, SPRED1, SPRED2, SPRY2, SPRYD3, SPRYD7, SPSB1, SPSB2, SPTAN1, SPTBN1, SPTBN4, SPTLC3, SQLE, SRBD1, SRD5A1, SRD5A3, SREBF1, SREBF2, SRF, SRFBP1, SRGAP1, SRI,
SRM, SRP14, SRP19, SRP54, SRP9, SRPRA, SRR, SRSF1, SRSF10, SRSF11, SRSF2, SRSF3, SRSF4, SRSF6, SRSF7, SRSF8, SRSF9, SS18, SS18L2, SSB, SSBP1, SSC5D, SSH2, SSNA1, SSTR1,
SSX2IP, ST13, ST20, ST3GAL1, ST3GAL5, ST6GALNAC4, ST7, ST7L, STAG1, STAG2, STAM, STAM2, STAMBPL1, STARD3NL, STARD4, STARD6, STARD7, STARD9, STAT1, STAT2, STAT3, STAT6, STC2, STEAP4, STIL,
STIM2, STIP1, STK10, STK3, STK32B, STK4, STK40, STKLD1, STMP1, STN1, STOM, STOML1, STOML2, STON2, STPG1, STRAP, STRC, STRN, STRN3, STT3B, STX10, STX12, STX16, STX16-NPEPL1, STX1A,
STXBP1, STXBP3, STXBP4, STXBP5, STYX, STYXL1, SUFU, SUGCT, SUGT1, SULT1E1, SUMO1, SUMO2, SUN1, SUOX, SUPT16H, SUPT3H, SUPT6H, SURF6, SVEP1, SWAP70, SWT1, SYAP1, SYBU, SYDE2, SYMPK,
SYNC, SYNCRIP, SYNE2, SYNJ1, SYNJ2, SYNM, SYPL1, SYS1, SYT11, SYT12, SZRD1, TAB1, TADA1, TAF10, TAF11, TAF12, TAF13, TAF1B, TAF1D, TAF5, TAF5L, TAF9B, TALDO1, TANC1, TANK,
TAOK1, TAOK2, TAOK3, TAPT1, TARBP2, TARS1, TAS1R1, TATDN3, TBC1D12, TBC1D13, TBC1D19, TBC1D2, TBC1D23, TBC1D4, TBCC, TBCE, TBL1X, TBL2, TBP, TBX3, TBXAS1, TCAIM, TCEA1, TCEANC2, TCERG1,
TCF12, TCF7L2, TCIM, TCIRG1, TCP1, TCP11L1, TCTA, TDG, TDP1, TDP2, TDRD3, TEAD1, TEAD2, TEAD4, TECPR2, TENT4A, TENT5A, TENT5B, TEP1, TERF2, TERF2IP, TES, TESK1, TFAP2A, TFAP4,
TFB1M, TFB2M, TFCP2, TFDP1, TFE3, TFG, TGDS, TGFB1, TGFB2, TGFBR1, TGFBR2, TGIF1, TGM2, TGOLN2, TGS1, THADA, THAP1, THAP12, THAP3, THAP5, THAP9, THBS1, THNSL1, THOC5, THOC6,
THRAP3, THSD8, THYN1, TIAL1, TICAM2, TIFA, TIGD1, TIGD4, TIMELESS, TIMM10, TIMM21, TIMM9, TIMMDC1, TIMP3, TINF2, TIPIN, TIPRL, TK1, TKFC, TKT, TLCD1, TLCD4, TLCD4-RWDD3, TLE3, TLE4,
TLL1, TLN1, TLN2, TLR1, TLR4, TLR6, TLX3, TM2D2, TM2D3, TM4SF1, TM4SF4, TM7SF3, TMA16, TMA7, TMBIM4, TMCC2, TMCO1, TMCO4, TMED10, TMED2, TMED4, TMED5, TMED7, TMEM106A, TMEM106B,
TMEM107, TMEM109, TMEM115, TMEM116, TMEM126A, TMEM126B, TMEM127, TMEM131L, TMEM135, TMEM138, TMEM141, TMEM14C, TMEM167A, TMEM169, TMEM177, TMEM186, TMEM209, TMEM217, TMEM231, TMEM238, TMEM242, TMEM243, TMEM245, TMEM250, TMEM256,
TMEM256-PLSCR3, TMEM258, TMEM259, TMEM263, TMEM267, TMEM33, TMEM38A, TMEM41B, TMEM44, TMEM45A, TMEM47, TMEM50A, TMEM59, TMEM60, TMEM63A, TMEM65, TMEM68, TMEM69, TMEM87A, TMEM87B, TMEM91, TMEM97, TMEM9B, TMF1, TMOD3,
TMPO, TMPPE, TMSB10, TMTC2, TMTC3, TMTC4, TMUB2, TMX1, TMX3, TMX4, TNC, TNFAIP1, TNFAIP2, TNFAIP3, TNFAIP8, TNFRSF10A, TNFRSF10B, TNFRSF11B, TNFRSF19, TNFRSF1A, TNFSF9, TNKS2, TNNI3K, TNPO1, TNPO3,
TNRC18, TNRC6B, TNS2, TNS3, TOB1, TOB2, TOGARAM1, TOM1L2, TOMM20, TOMM22, TOMM34, TOMM40, TOMM40L, TOMM5, TOMM6, TOMM70, TOP1, TOP6BL, TOPORS, TOR1A, TOR1AIP1, TOR1AIP2, TOR4A, TOX4, TP53,
TP53BP2, TP53RK, TPD52L2, TPM1, TPM2, TPP2, TPR, TPRA1, TPRKB, TPT1, TPX2, TRA2B, TRABD2A, TRABD2B, TRADD, TRAF4, TRAF6, TRAFD1, TRAJ27, TRAJ28, TRAJ30, TRAJ31, TRAM1, TRAPPC1, TRAPPC11,
TRAPPC13, TRAPPC2, TRAPPC2B, TRAPPC6B, TRERF1, TRIB1, TRIM11, TRIM2, TRIM24, TRIM25, TRIM28, TRIM3, TRIM33, TRIM35, TRIM37, TRIM38, TRIM4, TRIM41, TRIM44, TRIM45, TRIM46, TRIM47, TRIM5, TRIM52, TRIM56,
TRIM66, TRIM69, TRIM7, TRIM8, TRIO, TRIOBP, TRIP13, TRIP4, TRIP6, TRIR, TRMT1, TRMT11, TRMT13, TRMT1L, TRMT44, TRNAU1AP, TSC22D1, TSC22D2, TSEN15, TSEN34, TSHZ1, TSKU, TSLIG3A, TSLIG3B, TSNAX,
TSNAX-DISC1, TSPAN1, TSPAN10, TSPAN12, TSPAN13, TSPAN16, TSPAN17, TSPAN8, TSPO, TSPYL1, TSSC4, TSTD2, TSTD3P, TTBK2, TTC21A, TTC23, TTC3, TTC33, TTC38, TTC39B, TTC39C, TTC6, TTC7A, TTC9C, TTF2,
TTI1, TTI2, TTL, TTLL12, TTLL13, TTLL7, TUB, TUBA1A, TUBA1B, TUBA1C, TUBA4A, TUBB3, TUBB4B, TUBD1, TUBE1, TUBG1, TUBG2, TUFM, TUFT1, TULP3, TUSC1, TUT1, TUT7, TWF2, TXLNA,
TXLNG, TXN, TXNDC11, TXNDC12, TXNDC16, TXNDC8, TXNDC9, TXNIP, TXNL4A, TXNL4B, TYSND1, TYW3, TYW5, TZMP1, UACA, UAP1, UBA52, UBA6, UBAC2, UBAP2, UBAP2L, UBB, UBC, UBE2D3, UBE2D4,
UBE2G1, UBE2K, UBE2N, UBE2R2, UBE2T, UBE2V1, UBE2W, UBE2Z, UBE4B, UBL3, UBL7, UBLCP1, UBQLN1, UBQLN4, UBR1, UBR2, UBR4, UBR5, UBTD2, UBTF, UBXN1, UBXN2A, UBXN4, UBXN7, UCHL5,
UEVLD, UFM1, UFSP1, UGCG, UGDH, UGGT1, UGGT2, UGP2, UHRF2, UMAD1, UNC45A, UNK, UPF1, UPF3A, UPF3B, UPK2, UPP2, UQCC1, UQCC6, UQCRH, UQCRQ, URB2, URGCP, URM1, USF1,
USO1, USP1, USP12, USP13, USP15, USP24, USP25, USP33, USP34, USP35, USP37, USP38, USP39, USP40, USP43, USP48, USP49, USP53, USP8, USPL1, UST, UTP14A, UTP18, UTP25, UTP3,
UTP6, UTRN, UTS2B, UVSSA, VAC14, VAMP4, VAPB, VARS2, VAV3, VCPIP1, VDAC3, VEZF1, VEZT, VGLL3, VIM, VIRMA, VIT, VKORC1, VMA12, VMP1, VPS13A, VPS13B, VPS13C, VPS18, VPS25,
VPS26C, VPS28, VPS29, VPS33A, VPS33B, VPS35, VPS35L, VPS45, VPS72, VRK2, VRTN, VSIG10, VTA1, VWA8, VXN, WAPL, WARS2, WASF1, WASL, WBP11, WBP1L, WBP2, WBP4, WDFY2, WDHD1,
WDR1, WDR12, WDR19, WDR25, WDR27, WDR31, WDR37, WDR44, WDR47, WDR5B, WDR70, WDR73, WDR75, WDR76, WDR77, WDR82, WDR89, WDSUB1, WEE1, WHAMM, WIPF1, WIPF2, WIZ, WNK1, WNT5A,
WRNIP1, WSB2, WWC2, WWP1, XBP1, XPA, XPC, XPNPEP3, XPO1, XPO5, XPR1, XRCC4, XRCC6, XRN1, XTBD1, XYLB, YAE1, YAP1, YARS1, YBEY, YBX3, YDJC, YIPF3, YIPF5, YJU2B,
YKT6, YLPM1, YME1L1, YOD1, YRDC, YTHDC2, YTHDF1, YTHDF2, YWHAB, YWHAG, YWHAZ, ZBBX, ZBED11, ZBED3, ZBED4, ZBED6, ZBED8L, ZBTB1, ZBTB10, ZBTB11, ZBTB17, ZBTB2, ZBTB20, ZBTB25, ZBTB26,
ZBTB33, ZBTB35, ZBTB4, ZBTB41, ZBTB43, ZBTB5, ZBTB6, ZBTB7B, ZBTB7C, ZC2HC1A, ZC3H10, ZC3H11A, ZC3H11D, ZC3H13, ZC3H15, ZC3H3, ZC3H6, ZC3H7A, ZC3H7B, ZC3HAV1, ZC3HC1, ZCCHC2, ZCCHC24, ZCCHC8, ZCCHC9,
ZCRB1, ZCWPW2, ZDHHC14, ZDHHC16, ZDHHC24, ZDHHC4, ZDHHC7, ZFAND5, ZFAND6, ZFP36L1, ZFP37, ZFP69B, ZFP91, ZFP91-CNTF, ZFPM2, ZFYVE1, ZFYVE16, ZFYVE9, ZHX1-C8orf76, ZIC2, ZKSCAN3, ZKSCAN8, ZMIZ1, ZMPSTE24, ZMYM5,
ZMYM6, ZMYND8, ZNF112, ZNF117, ZNF12, ZNF142, ZNF143, ZNF148, ZNF160, ZNF165, ZNF174, ZNF177, ZNF184, ZNF189, ZNF195, ZNF217, ZNF219, ZNF223, ZNF224, ZNF225, ZNF226, ZNF230, ZNF234, ZNF235, ZNF236,
ZNF250, ZNF266, ZNF277, ZNF280C, ZNF282, ZNF283, ZNF286A, ZNF30, ZNF318, ZNF326, ZNF335, ZNF33B, ZNF34, ZNF35, ZNF367, ZNF384, ZNF396, ZNF397, ZNF407, ZNF408, ZNF41, ZNF410, ZNF425, ZNF436, ZNF45,
ZNF451, ZNF48, ZNF503, ZNF512, ZNF517, ZNF521, ZNF527, ZNF548, ZNF564, ZNF567, ZNF575, ZNF580, ZNF581, ZNF585B, ZNF587B, ZNF589, ZNF593, ZNF598, ZNF621, ZNF622, ZNF638, ZNF641, ZNF646, ZNF654, ZNF668,
ZNF669, ZNF680, ZNF684, ZNF696, ZNF697, ZNF7, ZNF709, ZNF740, ZNF764, ZNF770, ZNF780A, ZNF782, ZNF785, ZNF786, ZNF787, ZNF79, ZNF791, ZNF8, ZNF81, ZNF821, ZNF827, ZNF839, ZNF84, ZNF860, ZNF862,
ZNF865, ZNFX1, ZNHIT2, ZNHIT6, ZNRD2, ZNRF3, ZRANB2, ZSCAN16, ZSCAN20, ZSCAN25, ZSCAN32, ZSWIM6, ZSWIM7, ZSWIM9, ZUP1, ZWINT, ZYG11A, ZYG11B, ZZEF1, ZZZ3

Transcription factor: UBN1 (ubinuclein 1)
